abnormal rostral-caudal body axis extension
Mus musculus, Mouse Genome Informatics, Mammalian Phenotype annotations of single-gene genotypes

anomaly in or failure of the long (rostral-caudal) axis of the body to elongate normally once patterning has been established

Identifier: MP:0003885
Synonyms: abnormal rostro-caudal body axis extension
Parent terms: is a abnormal developmental patterning

Genes whose perturbation gives this phenotype (16):
- Rdh10 (retinol dehydrogenase 10 (all-trans)): Rdh10<tm1a(KOMP)Wtsi>/Rdh10<tm1a(KOMP)Wtsi> PMID:22319578
- Rac1 (Rac family small GTPase 1): Rac1<tm1Jms>/Rac1<tm1Jms> PMID:10030666
- Afdn (afadin, adherens junction formation factor): Afdn<tm1Mrcr>/Afdn<tm1Mrcr> PMID:10469590
- Ncstn (nicastrin): Ncstn<tm1Rroz>/Ncstn<tm1Rroz> PMID:16626651
- Ptpn12 (protein tyrosine phosphatase, non-receptor type 12): Ptpn12<tm1Mtr>/Ptpn12<tm1Mtr> PMID:17070019
- Pkn2 (protein kinase N2): Pkn2<tm1a(KOMP)Wtsi>/Pkn2<tm1a(KOMP)Wtsi> PMID:26774483
- Fgfr1 (fibroblast growth factor receptor 1): Fgfr1<tm1Led>/Fgfr1<tm1Led> PMID:8001823; Fgfr1<tm1Jrt>/Fgfr1<tm1Jrt> PMID:8001822
- Pdpk1 (3-phosphoinositide dependent protein kinase 1): Pdpk1<tm1.2Mlw>/Pdpk1<tm1.2Mlw> PMID:12110585
- Phactr4 (phosphatase and actin regulator 4): Phactr4<humdy>/Phactr4<humdy> PMID:17609112
- Yap1 (yes-associated protein 1): Yap1<tm1Smil>/Yap1<tm1Smil> PMID:16354681
- Epb41l5 (erythrocyte membrane protein band 4.1 like 5): Epb41l5<Gt(AE0088)Wtsi>/Epb41l5<Gt(AE0088)Wtsi> PMID:17507402; Epb41l5<Gt(AE0088)Wtsi>/Epb41l5<lulu> PMID:17507402; Epb41l5<lulu>/Epb41l5<lulu> PMID:17507402
- Sall4 (spalt like transcription factor 4): Sall4<Gt(W097E01)Flo>/Sall4<Gt(W097E01)Flo> PMID:18781635
- am (amputated): am/am PMID:670860
- Pagr1a (PAXIP1 associated glutamate rich protein 1A): Pagr1a<tm1Kaig>/Pagr1a<tm1Kaig> PMID:24633704
- Cyfip1 (cytoplasmic FMR1 interacting protein 1): Cyfip1<l7Rl1-3R>/Cyfip1<l7Rl1-3R>; Cyfip1<l7Rl1-2R>/Cyfip1<l7Rl1-2R>; Cyfip1<Gt(XG769)Byg>/Cyfip1<Gt(XG769)Byg>
- C2cd3 (C2 calcium-dependent domain containing 3): C2cd3<hty>/C2cd3<hty> PMID:19004860; C2cd3<hty>/C2cd3<Gt(AG0177)Wtsi> PMID:19004860
